Organism: Rattus norvegicus
Source: Alliance of Genome Resources disease annotations
Evidence codes: IEA electronic annotation

Associated genes (3):
- Cacna1a (calcium voltage-gated channel subunit alpha1 A): implicated via orthology, IEA based on CACNA1A (Hsa), cac (Dme)
- Cacna1b (calcium voltage-gated channel subunit alpha1 B): implicated via orthology, IEA based on cac (Dme)
- Cacna1e (calcium voltage-gated channel subunit alpha1 E): implicated via orthology, IEA based on cac (Dme)

Disease: familial hemiplegic migraine 1
A familial hemiplegic migraine that is commonly associated with cerebellar degeneration and has material basis in heterozygous mutation in CACNA1A on 19p13.
Identifier: DOID:0111181
Synonyms: familial hemiplegic migraine 1 with progressive cerebellar ataxia; familial hemiplegic migraine1 with progressive cerebellar ataxia; Familial Hemiplegic Migraine, Type 1; FHM; FHM1; MHP1
Parent terms: is a cerebellar ataxia; is a familial hemiplegic migraine
